Capillary Leak Syndrome
Homo sapiens, DisGeNET, all sources

UMLS: C0343084
Class: Disease or Syndrome

Score below 0.1, mostly text-mined (18):
IL2, LRP4, RPS6KA3, VEGFA, ADM, ANGPT2, ARHGAP5, C4A, CD22, CSF3, EDN1, ICAM1, IL17A, CXCL10, MUC5AC, MUC6, KRT20, LIAT1
